# Hoxb1 (homeobox B1)

Organism: Mus musculus
Source: TFLink, small- and large-scale evidence

Targets (4):
- Epha2 (Eph receptor A2)
- Hoxb1 (homeobox B1)
- Hoxb2 (homeobox B2)
- Phox2b (paired-like homeobox 2b)
